Gene set: PMC9734180-41398 2022 2274 MOESM8 ESM.xlsx-Supplemental Table 2-Supplemental Table 2 Genes Regulated By TFEB Expression Are Altered In MAPT P R406W Brains TFEB
Species: Homo sapiens
Database: Enrichr library Rummagene transcription factors
Study: PMC9734180
Set type: gene sets mined from supplementary tables of open-access papers
Resource: https://rummagene.com/

Genes (269):
LINS1, RGS16, ST3GAL1, SPTBN1, NIT1, MFSD1, IL16, ZSCAN5B, GRN, SLC26A9, ELOVL7, CPA4, TMEFF1, MYO18A, TRAPPC2L, HEXA, NAGK, GSR, SH3RF2, LSS, SERTAD2, ULBP1, PRKAG2, HIF1A, C1R,
IL6R, ATP6V1H, TOB1, CEP72, ZSCAN5DP, SPINK1, NDRG1, LPAR5, DYNLT2B, PPP1R13B, SLC29A1, KCNAB2, RASGRP3, AHNAK2, CPA2, DAB2, SNX8, LYPD5, TMEM80, CXCL16, LRRC8B, PIP4P1, ATP6V0D1, LDAF1, PTTG1IP,
HTRA2, ZSCAN5A, PSG8, ZSCAN5C, SULT1C2, FBXO32, RIGI, ICAM1, VPS18, BRI3, LCE1B, PLCXD1, HSPBAP1, RRAGC, GIPR, CTSD, RREB1, SYNJ2, WHR1, NAGPA, SLC19A2, UCK1, IGF2R, WDTC1, PSEN2,
HEY1, PSG7, MSANTD3-TMEFF1, NAPA, ATP6V1B2, ST3GAL4, CRY1, CSTB, STK17B, ULBP2, DNAJB4, SETDB2, LAMP1, FOLR1, PDP2, CSF1R, RAD9A, PTGES, MCCC1, WBP2, RCSD1, CTNS, CLCN7, ATP6V1C1, SLC25A25,
CTSB, VASN, KCNK9, ALOXE3, APBB3, ACBD3, ULBP3, PCGF1, SECTM1, TGM5, SLC25A40, CHRM4, SPRING1, WDR81, ARAP3, SLAMF7, LCE1C, CD22, GNS, DENND2D, CD300C, CD68, ASAH1, LCE1F, NUFIP1,
BIRC3, GBA1, LYPD3, SNX27, WIPI1, CABLES1, CAMKK1, PPARGC1A, FNIP2, NSMCE2, SLC16A6, RAB3IL1, CEP250, MAFF, DEXI, SLCO4A1, CHUK, CEACAM7, UST, ANKRD1, SLC26A11, NR1D1, DDI2, TOM1, ZDHHC3,
TMEM38B, SBNO2, PPIF, SETD4, NR1D2, HMOX1, CCRL2, PIP4K2C, SACK1G, MAP3K13, EPS15L1, FNBP1L, UAP1L1, INSIG1, TPP1, TMCC3, GSTO1, AVPI1, CTSF, GTF2H1, DCPS, PSG1, HES1, KIFC3, AMPD3,
TEAD3, PLCD1, VEGFA, SLC25A16, STOM, MPHOSPH10, TBC1D14, FAM124A, ITPKB, SLC25A22, EEIG1, RPP25, TAF4B, TNFAIP3, GLA, LCE1E, CDKN1A, RYBP, RASD2, TM4SF19, SUV39H1, HOXB9, SNAI2, SH3BP2, CCDC43,
CYB5R1, CLCN6, UGDH, CFB, GRAMD1B, PSG3, CSPG4, SEMA3D, PMP22, TRAF5, NEU1, ATP6V0A1, UVRAG, DUSP10, HK2, DVL2, GEM, UPP1, ATP6V0D2, LY6K, MTMR10, PLK3, LAMA1, PIM1, ZCCHC8,
VAC14, HKDC1, TRIM63, CEACAM5, NOAZFP, PTP4A3, NUP50, PEA15, SFXN3, SPNS1, CEACAM1, KCNN4, CHKA, SLC2A1, PDE2A, NEDD4L, CRYAB, GDF15, PER3, PSG9, CTSA, SCPEP1, LAMB3, ESCO1, EPS8,
GNPDA1, PSG4, MCOLN1, LCN8, PLEKHM1, TRPM7, PSG6, JPH1, SLC20A1, CEACAM6, TACC2, CD63, RAB17, ADM, SRRD, VPS11, BLVRB, ATP6V0B, PFKFB3
